BDP1 human tf ARCHS4 coexpression
Homo sapiens, Enrichr library ARCHS4 TFs Coexp

Set type: genes whose expression correlates most with the named gene across public RNA-seq samples
Resource: http://amp.pharm.mssm.edu/archs4

Genes (299):
PRRC2C, UBXN7, MGA, KAT6A, RHEX, TTC14, MACF1, BIRC6, SMG1, BLOC1S6, NSD3, RANBP2, KIAA1328, BCLAF1, ZNF236, MKLN1, ALMS1, ATAD2B, GOLGB1, MED13, MIA3, PDLIM1P4, ZNF37BP, HERC1, NCOR1,
RSF1, ANKRD36C, XRN1, AC092881.1, HELB, SYNE2, AKAP13, ANKHD1, ZNF271P, RBM25, TRMT13, SETD2, BRWD3, FRK, ANGPTL5, VPS13A, RP11-476B13.2, MYO9A, JMJD1C, ICE1, CHD1, ESCO1, NAA25, BOD1L1, KDM6A,
RP3-403A15.5, CEP170, CAMK4, NSD1, AP000769.1, AMZ2P2, SREK1, MAN1A2, HMBOX1, PUS7L, RGS7BP, ERBIN, ZNF814, ANKRD36BP2, TASOR, PEAK1, TCF4, HDC, BP-2189O9.2, BRAF, SMAD2, ASTN2, RNF169, PEAK3, MDM4,
ODF2L, NETO1, SFPQ, NEMF, AFG2A, BLTP1, TRIP11, B4GALNT2, AC009060.1, TRMT11, PCF11, ZC3H13, TIGD1, MIB1, CEP192, RBBP6, CLC, CDK12, TASOR2, SBF2, MYSM1, VPS13B, ZBTB37, FAM241A, MAPKAPK5,
NPSR1, CHML, SON, SMG1P1, USP33, DST, MPV17L, DDX6, GEN1, POU2F1, ROCK1, RLIM, PCGF3, AC013429.5, ATP9B, ADAMTSL3, PCLO, ADAM32, ZNF621, ZBED6, MMS22L, SPEN, ITSN1, TBC1D19, UBN2,
RPL7P18, UBE3A, CEP350, PRR14L, ZNF823, MTRNR2L12, SACS, YTHDC2, RP11-1264N5.1, TUBGCP4, SRSF11, MTND4P9, ARID4B, PRKDC, ASCC3, SFT2D2, RGPD6, WDFY3, LRRC37A2, VPS13D, SF3B1, CDKL5, RP11-123C21.2, FRYL, POTEC,
GTF2H2C, ANKRD17, CWC27, MBD5, VPS8, UTRN, ARID1B, ARID4A, ZNF678, CYSLTR1, REV3L, ANKRD12, USP24, VPS13C, HLTF, LRBA, SETX, ATAD5, LRP6, AAK1, HELZ, HERC2, KCNV1, KMT2A, SRSF6,
UBR5, ANKRD20A5P, MOSMO, AKAP9, GOLGA4, NEDD4, ZNF596, SHPRH, INTS6, TAOK1, ZFYVE9, PNISR, R3HDM1, CLDN20, DYRK1A, ZNF471, USP25, SCAF11, ANKRD36, ZNF700, MIPOL1, TPR, ZNF292, DICER1, ATRX,
KTN1, ATM, SUPT3H, AGO3, TCERG1, BPTF, HNRNPU, NFAT5, CCDC14, RPAP2, APC, RP11-1023L17.1, MYCBP2, ARHGEF12, CCDC144A, YLPM1, SMC6, KMT2C, TTC21B, PLEKHA5, PBRM1, CEP290, ATP10D, RP11-797H7.1, CENPC,
PPFIA2, ZNF562, THOC2, KIDINS220, AHCTF1, PCNT, TRMT9B, CEP95, GPATCH2L, DDX46, CPLANE1, BAZ2B, RAD50, CCSER1, SMC5, NIPBL, NUFIP2, DCTN4, RP11-124L9.2, DDHD1, DNAJC10, MAB21L3, PRP4K, LRRC7, NHSL1,
FSIP2, PDS5A, TNRC6B, CCDC88A, ZNF37A, UBA6, CCDC171, KRR1, SKIC3, WDPCP, ROCK2, USP34, QSER1, ANK2, RALGAPA1, DHX36, BAZ1B, XRCC2, PIK3C2A, FSAF1, DGKH, PHIP, CHD2, RIF1, ARFGEF1,
INTU, DMXL1, RICTOR, TCF20, FAT3, ZNF148, MORC4, ZBTB10, PHF3, KANSL1L, PTPN4, EFCAB7, BRWD1, N4BP2L2, CASP8AP2, FAM228B, RASEF, NOPCHAP1, TUBB4BP2, ZNF300, ANKRD36B, FUBP1, ASH1L, NBEA
